GO term: positive regulation of hepatic stellate cell proliferation
Species: Homo sapiens
Database: Gene Ontology annotations
Description: Any process that activates or increases the frequency, rate or extent of hepatic stellate cell proliferation.
Identifier: GO:1904899
Synonyms: positive regulation of hepatic perisinusoidal cell proliferation; positive regulation of Ito cell proliferation; positive regulation of perisinusoidal cell proliferation; up regulation of hepatic perisinusoidal cell proliferation; up regulation of hepatic stellate cell proliferation; up regulation of Ito cell proliferation
Parent terms: is a positive regulation of fibroblast proliferation; is a regulation of hepatic stellate cell proliferation
Regulates: positively regulates hepatic stellate cell proliferation
Aspect: biological process
Evidence codes: IEA electronic annotation

Genes annotated directly (2):
- DDR2 (discoidin domain receptor tyrosine kinase 2): involved in, IEA
- MYB (MYB proto-oncogene, transcription factor): involved in, IEA
